GO term: otolith morphogenesis
Species: Sus scrofa
Database: Gene Ontology annotations
Description: The process in which the anatomical structures of an otolith are generated and organized.
Identifier: GO:0032474
Parent terms: is a embryonic morphogenesis; part of inner ear morphogenesis; part of otolith development
Child terms with annotated genes: otolith formation (2)
Aspect: biological process
Evidence codes: IBA biological aspect of ancestor; IEA electronic annotation

Genes annotated directly (3):
- TTC39C (tetratricopeptide repeat domain 39C): involved in, IBA
- LRIG1 (leucine rich repeats and immunoglobulin like domains 1): involved in, IEA
- LRIG3 (leucine rich repeats and immunoglobulin like domains 3): involved in, IEA

Further genes annotated to more specific terms (2):
OTOP1 SLC44A4
